Organism: Homo sapiens
Source: Harmonizome dataset Phosphosite Textmining Biological Term Annotations
Set type: biological term
Association: protein-biological term associations by occurrence of biological term in abstracts of publications describing phosphosite on protein
Measurement: association by text-mining

Genes (56):
- SCN2A (sodium voltage-gated channel alpha subunit 2)
- PPP1R1B (protein phosphatase 1 regulatory inhibitor subunit 1B)
- GRIA1 (glutamate ionotropic receptor AMPA type subunit 1)
- MAPK1 (mitogen-activated protein kinase 1)
- KCNH2 (potassium voltage-gated channel subfamily H member 2)
- KCNJ12 (potassium inwardly rectifying channel subfamily J member 12)
- KCNK18 (potassium two pore domain channel subfamily K member 18)
- KCNK2 (potassium two pore domain channel subfamily K member 2)
- ASIC3 (acid sensing ion channel subunit 3)
- KCNK3 (potassium two pore domain channel subfamily K member 3)
- FXYD1 (FXYD domain containing ion transport regulator 1)
- KCNJ3 (potassium inwardly rectifying channel subfamily J member 3)
- CLCN2 (chloride voltage-gated channel 2)
- MAPK14 (mitogen-activated protein kinase 14)
- KCNQ2 (potassium voltage-gated channel subfamily Q member 2)
- SCN8A (sodium voltage-gated channel alpha subunit 8)
- KCNAB2 (potassium voltage-gated channel subfamily A regulatory beta subunit 2)
- KCNJ2 (potassium inwardly rectifying channel subfamily J member 2)
- KCNK9 (potassium two pore domain channel subfamily K member 9)
- GABRG2 (gamma-aminobutyric acid type A receptor subunit gamma2)
- TH (tyrosine hydroxylase)
- TRPM6 (transient receptor potential cation channel subfamily M member 6)
- CACNB2 (calcium voltage-gated channel auxiliary subunit beta 2)
- KCNB1 (potassium voltage-gated channel subfamily B member 1)
- KCNJ11 (potassium inwardly rectifying channel subfamily J member 11)
- CAMK2B (calcium/calmodulin dependent protein kinase II beta)
- HCN4 (hyperpolarization activated cyclic nucleotide gated potassium channel 4)
- OPRK1 (opioid receptor kappa 1)
- NTRK2 (neurotrophic receptor tyrosine kinase 2)
- KCNJ4 (potassium inwardly rectifying channel subfamily J member 4)
- KCNJ1 (potassium inwardly rectifying channel subfamily J member 1)
- KCNMA1 (potassium calcium-activated channel subfamily M alpha 1)
- KCNC3 (potassium voltage-gated channel subfamily C member 3)
- CACNA1D (calcium voltage-gated channel subunit alpha1 D)
- KSR1 (kinase suppressor of ras 1)
- SYN1 (synapsin I)
- SNCA (synuclein alpha)
- MAPK3 (mitogen-activated protein kinase 3)
- GABRB1 (gamma-aminobutyric acid type A receptor subunit beta1)
- SRC (SRC proto-oncogene, non-receptor tyrosine kinase)
- GABBR1 (gamma-aminobutyric acid type B receptor subunit 1)
- KCNQ4 (potassium voltage-gated channel subfamily Q member 4)
- TRPV1 (transient receptor potential cation channel subfamily V member 1)
- KCNK10 (potassium two pore domain channel subfamily K member 10)
- CACNA1C (calcium voltage-gated channel subunit alpha1 C)
- CAMK2A (calcium/calmodulin dependent protein kinase II alpha)
- SCN5A (sodium voltage-gated channel alpha subunit 5)
- HCN2 (hyperpolarization activated cyclic nucleotide gated potassium and sodium channel 2)
- KCNQ3 (potassium voltage-gated channel subfamily Q member 3)
- KCNA2 (potassium voltage-gated channel subfamily A member 2)
- KCNJ6 (potassium inwardly rectifying channel subfamily J member 6)
- PPP1CA (protein phosphatase 1 catalytic subunit alpha)
- KCNJ5 (potassium inwardly rectifying channel subfamily J member 5)
- KCND2 (potassium voltage-gated channel subfamily D member 2)
- GABRB3 (gamma-aminobutyric acid type A receptor subunit beta3)
- KCNA4 (potassium voltage-gated channel subfamily A member 4)

Set: excitability
